Organism: Homo sapiens
Source: Enrichr library Rummagene transcription factors
Set type: gene sets mined from supplementary tables of open-access papers
Resource: https://rummagene.com/

Genes (63):
APLP1, ATG9B, ATRNL1, BEX1, BEX2, CABP7, CADM2, CAMK2B, CAMK2N2, CARTPT, CHGA, CHST1, CRMP1, DMRTC1, DMRTC1B, DNAJC6, FBLL1, FOXO6, GNG4, GPR158, INSM1, KCNC1, KCNC2, KCNH2, KCNJ3,
KCNK3, LHFPL4, LRRN2, LRRN3, MAPRE3, MGLL, NAPB, NEFH, NFASC, NMNAT2, NOS1AP, NRXN1, NTS, OGDHL, PCSK1, PDE8A, PHF21B, PRUNE2, PTPRN2, RAB39B, RELL2, RGS7, RIMS2, RIMS4, SCG3,
SCG5, SCGN, SMPD3, SNAP25, STMN3, STX1A, SYN1, SYT4, TEAD2, TMEM121B, UNC13A, UNC79, WDR17

Set: PMC2883591-pgen.1000979.s003.xls-NRSF GENELISTS WitOut GeneSig g-Unnamed 2 REST
Study: PMC2883591
